# polyuridylation-dependent mRNA catabolic process

Organism: Canis lupus familiaris
Source: Gene Ontology annotations
Aspect: biological process
Evidence codes: IBA biological aspect of ancestor; IEA electronic annotation

The chemical reactions and pathways resulting in the breakdown of a messenger RNA (mRNA) molecule, initiated by the enzymatic addition of a sequence of uridylyl residues (polyuridylation) at the 3' end of the target mRNA.

Genes annotated directly (3):
- TUT4 (terminal uridylyl transferase 4): involved in, IBA
- TUT1 (terminal uridylyl transferase 1, U6 snRNA-specific): involved in, IBA
- DIS3L2 (DIS3 like 3'-5' exoribonuclease 2): involved in, IEA

Identifier: GO:1990074
Parent terms: is a mRNA catabolic process; is a modification-dependent macromolecule catabolic process; is a mRNA destabilization
